Compound: AZELNIDIPINE
Species: Homo sapiens
Database: DGIdb

Targets (6):
- CACNA1D (calcium voltage-gated channel subunit alpha1 D): blocker; ChEMBL
- GMNN (geminin DNA replication inhibitor): DTC
- AR (androgen receptor): DTC
- CACNA1F (calcium voltage-gated channel subunit alpha1 F): blocker; ChEMBL
- CACNA1S (calcium voltage-gated channel subunit alpha1 S): blocker; ChEMBL
- CACNA1C (calcium voltage-gated channel subunit alpha1 C): blocker; ChEMBL
